Organism: Mus musculus
Source: Mouse Genome Informatics, Mammalian Phenotype annotations of single-gene genotypes

Genes whose perturbation gives this phenotype (50):
- Gdap1 (ganglioside-induced differentiation-associated-protein 1): Gdap1<tm2b(KOMP)Wtsi>/Gdap1<tm2b(KOMP)Wtsi>
- Gpc2 (glypican 2 cerebroglycan): Gpc2<tm1.1(KOMP)Vlcg>/Gpc2<tm1.1(KOMP)Vlcg>
- Psph (phosphoserine phosphatase): Psph<tm1.1(KOMP)Vlcg>/Psph<+>
- Eya4 (EYA transcriptional coactivator and phosphatase 4): Eya4<tm1b(KOMP)Wtsi>/Eya4<+>
- Acd (adrenocortical dysplasia): Acd<acd>/Acd<acd> PMID:8014601
- Ddost (dolichyl-di-phosphooligosaccharide-protein glycotransferase): Ddost<tm1.1(KOMP)Vlcg>/Ddost<+>
- Atl3 (atlastin GTPase 3): Atl3<em1(IMPC)Tcp>/Atl3<em1(IMPC)Tcp>
- Nell1 (NEL-like 1): Nell1<em1(IMPC)Mbp>/Nell1<em1(IMPC)Mbp>
- Slc30a4 (solute carrier family 30 (zinc transporter), member 4): Slc30a4<em1(IMPC)Tcp>/Slc30a4<em1(IMPC)Tcp>
- Cyp11a1 (cytochrome P450, family 11, subfamily a, polypeptide 1): Cyp11a1<tm1Bcc>/Cyp11a1<tm1Bcc> PMID:12145347
- Nxn (nucleoredoxin): Nxn<tm1b(EUCOMM)Wtsi>/Nxn<+>
- Trim13 (tripartite motif-containing 13): Trim13<em1(IMPC)Tcp>/Trim13<em1(IMPC)Tcp>
- Cfd (complement factor D): Cfd<em1(IMPC)Mbp>/Cfd<em1(IMPC)Mbp>
- Mllt6 (myeloid/lymphoid or mixed-lineage leukemia; translocated to, 6): Mllt6<em1(IMPC)Tcp>/Mllt6<em1(IMPC)Tcp>
- Hmga2 (high mobility group AT-hook 2): Hmga2<pg-Tg40ACha>/Hmga2<pg-Tg40ACha> PMID:7958830; Hmga2<pg-Tg40ACha>/Hmga2<+> PMID:7958830
- Cxcr2 (C-X-C motif chemokine receptor 2): Cxcr2<tm1(IL8RB)Dktr>/Cxcr2<tm1(IL8RB)Dktr> PMID:16094689
- Abcb9 (ATP-binding cassette, sub-family B member 9): Abcb9<tm1b(KOMP)Wtsi>/Abcb9<tm1b(KOMP)Wtsi>
- Rsad1 (radical S-adenosyl methionine domain containing 1): Rsad1<tm1.1(KOMP)Vlcg>/Rsad1<tm1.1(KOMP)Vlcg>
- B4galt1 (UDP-Gal:betaGlcNAc beta 1,4- galactosyltransferase, polypeptide 1): B4galt1<tm1Shur>/B4galt1<tm1Shur> PMID:9013935
- Hk3 (hexokinase 3): Hk3<em1(IMPC)Tcp>/Hk3<em1(IMPC)Tcp>
- Pbx1 (pre B cell leukemia homeobox 1): Pbx1<tm1.1Febe>/Pbx1<+> PMID:17082260
- Coa5 (cytochrome C oxidase assembly factor 5): Coa5<tm1b(KOMP)Wtsi>/Coa5<+>
- Mrgprb2 (MAS-related GPR, member B2): Mrgprb2<em1(IMPC)Tcp>/Mrgprb2<em1(IMPC)Tcp>
- Pomc (pro-opiomelanocortin-alpha): Pomc<tm1Low>/Pomc<tm1Low> PMID:17095588
- Acvr1b (activin A receptor, type 1B): Acvr1b<tm1.1(KOMP)Vlcg>/Acvr1b<+>
- Spop (speckle-type BTB/POZ protein): Spop<tm1b(KOMP)Wtsi>/Spop<+>
- Nr5a1 (nuclear receptor subfamily 5, group A, member 1): Nr5a1<tm1.1Hain>/Nr5a1<tm1.1Hain> PMID:21820362; Nr5a1<em1Kemi>/Nr5a1<+> PMID:27833742
- Klhl12 (kelch-like 12): Klhl12<em1(IMPC)Tcp>/Klhl12<em1(IMPC)Tcp>
- Brd9 (bromodomain containing 9): Brd9<em1(IMPC)Tcp>/Brd9<+>
- Dlgap1 (DLG associated protein 1): Dlgap1<em1(IMPC)Tcp>/Dlgap1<em1(IMPC)Tcp>
- Erlin1 (ER lipid raft associated 1): Erlin1<em1(IMPC)Tcp>/Erlin1<em1(IMPC)Tcp>
- Avpr1b (arginine vasopressin receptor 1B): Avpr1b<tm1Gzt>/Avpr1b<tm1Gzt> PMID:14722621
- Tenm4 (teneurin transmembrane protein 4): Tenm4<em1(IMPC)Tcp>/Tenm4<em1(IMPC)Tcp>
- Mrap (melanocortin 2 receptor accessory protein): Mrap<tm1.2Geno>/Mrap<tm1.2Geno> PMID:29879378
- Slc52a2 (solute carrier protein 52, member 2): Slc52a2<tm1.1(KOMP)Vlcg>/Slc52a2<+>
- Ccdc198 (coiled-coil domain containing 198): Ccdc198<em1Iad>/Ccdc198<em1Iad> PMID:37248239
- Foxd1 (forkhead box D1): Foxd1<tm1Lai>/Foxd1<tm1Lai> PMID:8666231
- Atp6v1b2 (ATPase, H+ transporting, lysosomal V1 subunit B2): Atp6v1b2<tm1b(KOMP)Wtsi>/Atp6v1b2<+>
- Man2b2 (mannosidase 2, alpha B2): Man2b2<tm1b(KOMP)Wtsi>/Man2b2<tm1b(KOMP)Wtsi>
- Adnp2 (ADNP homeobox 2): Adnp2<em3(IMPC)Tcp>/Adnp2<+>
- Pgbd1 (piggyBac transposable element derived 1): Pgbd1<em1(IMPC)Tcp>/Pgbd1<em1(IMPC)Tcp>
- Fbxo9 (F-box protein 9): Fbxo9<tm1b(EUCOMM)Hmgu>/Fbxo9<tm1b(EUCOMM)Hmgu>
- Pah (phenylalanine hydroxylase): Pah<em1(IMPC)Tcp>/Pah<em1(IMPC)Tcp>
- Tmem237 (transmembrane protein 237): Tmem237<tm1b(EUCOMM)Hmgu>/Tmem237<+>
- Morc2a (microrchidia 2A): Morc2a<em1(IMPC)Wtsi>/Morc2a<em1(IMPC)Wtsi>
- Alad (aminolevulinate, delta-, dehydratase): Alad<em1(IMPC)Tcp>/Alad<+>
- Serp1 (stress-associated endoplasmic reticulum protein 1): Serp1<tm1Hori>/Serp1<tm1Hori> PMID:16705175
- Npc2 (NPC intracellular cholesterol transporter 2): Npc2<tm1e.1(EUCOMM)Wtsi>/Npc2<+>
- Nr3c1 (nuclear receptor subfamily 3, group C, member 1): Nr3c1<tm1Dage>/Nr3c1<tm1Dage> PMID:19017639; Nr3c1<tm1Dage>/Nr3c1<+> PMID:19017639
- Lamp1 (lysosomal-associated membrane protein 1): Lamp1<em1(IMPC)Mbp>/Lamp1<em1(IMPC)Mbp>

Further genes annotated to more specific terms (5):
- Crh (corticotropin releasing hormone)
- Crhr1 (corticotropin releasing hormone receptor 1)
- Mc2r (melanocortin 2 receptor)
- Polb (polymerase (DNA directed), beta)
- Tbx19 (T-box 19)

Phenotype: small adrenal glands
reduced size of the pair of endocrine glands located above the kidney that are responsible for steroid hormone secretion from the cortex and neurotransmitter (such as epinephrine and norepinephrine) secretion from the medulla
Identifier: MP:0002768
Synonyms: decreased adrenal gland size; reduced adrenal gland size
Parent terms: is a abnormal adrenal gland morphology
Child terms with annotated genes: adrenal gland hypoplasia (6); adrenal gland atrophy (2)
